FOXE3 (forkhead box E3)
Homo sapiens, ChEA3 tissue library, lung

Content: genes co-expressed with the factor in samples of this tissue

Co-expressed genes (300):
RP11-160N1.11 RP11-374M1.9 RP11-690C23.3 RPL7L1P2 RPS4XP9 MTCO1P6 RP11-9L18.2 FTLP4 RP6-24A23.6 RP11-585F1.8 RP11-1081K18.1 PRSS33 RP11-728C8.1 CNTNAP3P5 CTD-2550O8.7 KERA GUSBP12 GJA1 RP11-1217F2.21 MTCO3P10 TP53TG3GP BHLHE23 ATP5MC1P4 ANKRD53 PXDNL
IRS4 BRCC3P1 GJC3 MKX ZNF705EP EIF4A1P7 LKAAEAR1 PAX6 RP11-145O15.2 CTD-2319I12.9 AC005077.7 NKX1-1 GS1-600G8.4 GCG COX6CP16 EMP1 DPM1 RP11-157F20.1 SNRPCP2 RP11-57C19.2 KMT5B LA16C-360H6.2 RP11-637O19.3 TMEM170B CNTNAP3P1
PTMAP3 SPATA9 RP11-119D9.4 AP000647.3 WI2-2334D6.1 RP11-178C3.7 SLC7A10 SLC7A3 RP11-434J24.2 RPSAP14 HMGB1P4 TENM3 AC005008.3 MTCYBP7 CHD5 ANKRD24 PPFIA1 PSMA2P3 CERS1 CPT1A RP11-162A12.3 DPPA2 PCDHB19P ID4 TMEM221
PPP6R3 RPL7P51 RP11-1217F2.19 ACTL6A ZNF729 UBA52P6 HSP90AB1 ZFP64 TUBB ADM5 TESMIN SATB2 AC002069.5 GAL3ST3 GPRASP2 CHKA ZNF217 HMX1 AC138647.1 RP11-690C23.5 CALR4P EIF4A2P3 ZNF239 TXNP4 FZD8
WDR75 MIOS CFAP20DC MAGOH3P C9orf43 BLACE GUSBP4 CSE1L LYPD8 AGAP14P IGHMBP2 RP11-34P13.16 RP3-469D22.1 UNC5D CTC-471F3.5 RP11-1217F2.20 DMRTA2 TCEAL9 RAD21 FIGN FGF4 RBM22P3 LA16C-349E11.1 ANKMY2 RP11-1217F2.17
RP11-1217F2.22 PDZRN4 CTC-457E21.10 ALX1 TEFM SOX4 RAD51L3-RFFL SARS2 AC068134.10 SRPRB SH3GL1P3 C4orf51 CCT3 RAPGEF2 H2BW1 RP11-3K16.1 CBX2 ROPN1 SCNN1D AC019097.7 PSMC1P9 NUP160 FADD SEC61A2 XPO5
ZWINT ZNF232 ATP6V1G1P7 DEK HSF2 MKRN9P IL36R DUS4L PPP1R36 KLF17 CTD-2666L21.1 RP11-142L4.3 ARFIP2 RP11-170M17.2 TIGD7 DNAJC24 CTC-550B14.1 ZBTB12 HMGB1P3 STYXL1 AC018641.7 DSCC1 GLO1 SUCLA2 HDAC2
FEN1 OR7E13P NPM1P42 KREMEN2 RP11-435F17.1 IQCH RP6-218J18.2 CDCA5 RCN1 ATAD2 NEMP1 RP11-1070A24.1 NDUFV1 RPS20P14 ZKSCAN2 KRT18P41 RPL7P37 TUBB2B LGALS17A USP26 MTCYBP5 SAMD1 CENPVL1 RP11-141O19.1 ZNF853
PARP1 NR2C2AP MORF4L2 SMIM13 MKRN3 ZNF738 BABAM1 TMEM179 RP11-702C7.1 SUCO BECN2 PIERCE2 GNAT3 ALG1L8P HRC ASNSP1 GPRIN1 KDM1A DCUN1D2 MAB21L1 KRT18P15 KRT8P45 MTCO3P13 PI15 GOLGA8IP
MSL3B CSNK1A1L RAMAC CCDC92B NUDT16L2P CHRM4 ARHGAP19 ADGRL1 SEPHS1 TYMS GDF1 NAT14 LHFPL4 NPHP3-ACAD11 CCNB3 EXOSC5 MAP6D1 MATN4 NCAN RP11-215A19.2 GPAT2 STMN1 HNRNPA0 YWHAZP3 SALL4
HDHD3 RIOK2 ANKRD13C-DT EIF3H CLCN3P1 DASS-161H22.6 MARCKSL1 APLP1 STAU1 ASIC1 RCC2 KLHL17 STK24P1 AC073410.1 KAZALD1 LRRC4B ANKRD13B FEV CDC25A RP13-401N8.3 CBX1 ENTPD2 UPF3B RHBDD3 RPL7P33
EDC3 GMEB2 EFHD1 RPL5P35 RAE1 RP11-587P21.1 ISYNA1 OR7E154P RP11-761B3.1 SLC6A10P ALKBH2 DOCK3 CCT5 RP11-211N8.3 LMNB1 KCTD14 ATXN3L ENDOG TMEM201 PPP1CC FKBP4 BRF2 ARGFXP2 MST1P2 FBXO41
